PMC4065383 F2
Homo sapiens, Enrichr library PFOCR Pathways 2023

Study: PMC4065383
Set type: genes read from a pathway figure of a published paper
Resource: https://pfocr.wikipathways.org/

Genes (10):
C5, DNA2, EXO1, FEN1, INS, INS2, PCNA, RNASEH1, TCN1, TOP1
